microRNA set: response to peptide hormone (GO:0043434)
Species: Rattus norvegicus
Database: miEAA, GO Annotations indirect mature

microRNAs (25):
- rno-miR-30c-5p
- rno-miR-29b-3p
- rno-miR-29a-3p
- rno-miR-103-3p
- rno-let-7d-5p
- rno-miR-17-5p
- rno-miR-19b-3p
- rno-miR-30c-1-3p
- rno-miR-34a-5p
- rno-miR-1-3p
- rno-miR-133a-3p
- rno-miR-221-3p
- rno-miR-133b-3p
- rno-miR-139-5p
- rno-miR-16-5p
- rno-miR-26b-5p
- rno-miR-29c-3p
- rno-miR-124-3p
- rno-miR-222-3p
- rno-miR-98-5p
- rno-miR-30a-5p
- rno-miR-15b-5p
- rno-miR-30b-5p
- rno-miR-107-3p
- rno-miR-203a-3p
